Organism: Xenopus tropicalis
Source: Alliance of Genome Resources disease annotations
Evidence codes: IEA electronic annotation

Associated genes (3):
- akt1 (AKT serine/threonine kinase 1): implicated via orthology, IEA based on AKT1 (Hsa)
- tp53 (tumor protein p53): implicated via orthology, IEA based on TP53 (Hsa)
- vegfd (vascular endothelial growth factor D): marker via orthology, IEA based on VEGFD (Hsa)

Disease: pancreatic intraductal papillary-mucinous neoplasm
A pancreatic cancer that is characterized as a slow-growing epithelial neoplasm with ductal differentiation that arises from the exocrine pancreas and grows mostly within the pancreatic ducts.
Identifier: DOID:7575
Synonyms: IPMN
Parent terms: is a malignant exocrine pancreas neoplasm
